Organism: Homo sapiens
Source: GenCC gene-disease validity submissions

Genes (1):
- C3 (complement C3): strong (autosomal recessive, Labcorp Genetics (formerly Invitae)) PMID:1350678 PMID:2212005; definitive (autosomal recessive, Laboratory for Molecular Medicine); supportive (autosomal recessive, Orphanet) PMID:15781264

Disease: complement component 3 deficiency
Identifier: MONDO:0013417
